Compounds and their targets, Probes & Drugs
Organism: Homo sapiens

PD182565: HTR1B (biochemical pActivity 5.79); HTR1D (biochemical pActivity 7.35)
PD047085: HTR1B (biochemical pActivity 6.4); SLC6A4 (biochemical pActivity 6.82)
PD218474: HTR1B (biochemical pActivity 6.58); HTR1D (biochemical pActivity 6.23); HTR1A (biochemical pActivity 7.02)
PD241634: HTR1B (biochemical pActivity 7.0); HTR1A (biochemical pActivity 7.22)
GMC 2-118: HTR1B (biochemical pActivity 7.16); HTR1A (biochemical pActivity 5.16); SLC6A4 (biochemical pActivity 5.42)
PD183438: HTR1B (biochemical pActivity 7.64); HTR1A (biochemical pActivity 5.6)
PD217457: HTR1B (biochemical pActivity 8.34); HTR1A (biochemical pActivity 7.06)
SB-616234-A: HTR1B (biochemical pActivity 8.5); HTR1D (biochemical pActivity 6.6)
PD217796: HTR1B (biochemical pActivity 8.72); HTR1A (biochemical pActivity 7.34)
GMC 3-15: HTR1B (biochemical pActivity 8.89); HTR1D (biochemical pActivity 8.0); HTR1A (biochemical pActivity 7.24)
GMC 2-29: HTR1B (biochemical pActivity 9.03); HTR1D (biochemical pActivity 7.43)
PD090170: HTR1B (biochemical pActivity 9.12; cellular pActivity 9.12); HTR1A (biochemical pActivity 9.02); HTR1D (biochemical pActivity 9.4; cellular pActivity 9.4)
PD090190: HTR1B (cellular pActivity 6.45); HTR1D (cellular pActivity 7.4)
PD090212: HTR1B (cellular pActivity 6.9); HTR1D (cellular pActivity 9.0)
PD090228: HTR1B (cellular pActivity 7.0); HTR1D (cellular pActivity 9.22)
PD090214: HTR1B (cellular pActivity 7.42); HTR1D (cellular pActivity 7.89)
PD090222: HTR1B (cellular pActivity 7.5); HTR1D (cellular pActivity 8.41)
L-747201: HTR1B (cellular pActivity 7.54); HTR1D (cellular pActivity 8.55)
PD090220: HTR1B (cellular pActivity 7.75); HTR1D (cellular pActivity 8.82)
PD090192: HTR1B (cellular pActivity 7.8); HTR1D (cellular pActivity 8.47)
PD179037: HTR1B (cellular pActivity 8.7); HTR1D (cellular pActivity 9.15); HTR1A (cellular pActivity 8.55)
AZD-1134: HTR1B (cellular pActivity 8.76)
L-741604: HTR1B (cellular pActivity 8.87); HTR1D (cellular pActivity 9.4)
PD090180: HTR1B (cellular pActivity 8.89); HTR1D (cellular pActivity 9.05)
PD090178: HTR1B (cellular pActivity 9.1); HTR1D (cellular pActivity 9.02)
PD090174: HTR1B (cellular pActivity 9.12); HTR1D (cellular pActivity 9.02)
PD090186: HTR1B (cellular pActivity 9.24); HTR1D (cellular pActivity 8.64)
SB236057: HTR1B (inverse agonist; biochemical pActivity 8.2)
BMS-181101: HTR1B (partial agonist; biochemical pActivity 7.85)
[11C]AZ10419369: HTR1B (partial agonist; biochemical pActivity 9.4)
TONABERSAT: HTR1D (agonist)
ALNIDITAN: HTR1D (agonist; biochemical pActivity 8.88); HTR1B (agonist; biochemical pActivity 8.9); HTR1A (cellular pActivity 8.3)
[125I]GTI: HTR1D (agonist; biochemical pActivity 8.9); HTR1B (agonist; biochemical pActivity 8.9)
PD086580: HTR1D (allosteric modulator; biochemical pActivity 12.0); HTR1B (allosteric modulator; biochemical pActivity 11.0)
Tidembersat: HTR1D (antagonist)
SB 272183: HTR1D (antagonist; biochemical pActivity 8.7); HTR1A (antagonist; biochemical pActivity 8.0; cellular pActivity 7.72); HTR1B (antagonist; biochemical pActivity 8.1)
A-446: HTR1D (biochemical pActivity 5.19); GLS (inhibitor; biochemical pActivity 7.51; cellular pActivity 7.96)
PD179708: HTR1D (biochemical pActivity 5.66); TAAR1 (cellular pActivity 7.09)
N-Methyl-2-phenoxyethanamine: HTR1D (biochemical pActivity 5.75); HTR1B (biochemical pActivity 5.22)
PD216866: HTR1D (biochemical pActivity 5.87)
